Organism: Homo sapiens
Source: miEAA, miRPathDB GO Biological process mature

microRNAs (2):
hsa-miR-149-5p, hsa-miR-144-3p

microRNA set: negative regulation of DNA-templated transcription elongation
